Organism: Homo sapiens
Source: Harmonizome dataset COMPARTMENTS Text-mining Protein Localization Evidence Scores 2025
Set type: cellular component
Association: protein-cellular component associations from automated text-mining of biomedical literature
Measurement: association by text-mining

Genes (368):
BCAT1, SLC4A7, MYBPH, GLIS3, MED4, HSPD1, HSPE1, MATN1, GRM2, FUOM, EPRS1, CA5A, CA2, GRM3, CA5B, CA3, CA13, RPE, CA14, CA8, RAB40AL, PAPSS1, PCBD1, CA7, PAPSS2,
BFSP2, CA6, RPIA, CA12, GPR152, GRPEL1, PCDHGA5, CDV3, CRYZ, CA1, PFKM, GRM4, PCDHB16, SLC26A2, MT3, NOC2L, CST8, SNTG2, ALDH5A1, CTPS1, PHKA2, ZCCHC17, LACTB, FTH1, GP5,
RAD51, TALDO1, PCDHB11, GOLPH3, TTC5, YME1L1, HAO1, CTPS2, CA4, GGPS1, ZNF185, SOX3, TRIM31, FBP1, SELENOS, TKT, GRM5, DAB2, PPP1R8, PDHB, CA9, TSPO, CLPB, BIN3, H6PD,
ADCY10, BIN2, FDFT1, CYP1A2, ST8SIA4, ETDB, MMAB, EPHB1, RTCA, GRM1, KCNF1, AMT, SEPHS1, SORD, ATP8A1, ZNF606-AS1, HSPB6, IDNK, GATD3, OPN1MW3, RABGGTB, HLCS, PGA4, FDX1, ACLY,
PGA3, METTL9, NNT, FBF1, HMGA1, TPSB2, PGK2, XCL2, PROC, COPS3, ZNF335, PHAX, SQOR, GAPDH, ALMS1, GNPDA1, TKTL1, ATP4A, ATP12A, EEFSEC, WNK1, CUTA, PRDX5, RPEL1, MTHFD1,
TPI1, GP2, PNPT1, ALAD, GLRX, PGP, SHMT2, SLC26A8, KCNAB2, LDLR, CLPX, PTGDR, GBE1, TKTL2, PGK1, DERA, UBL4A, MSMB, FLII, PSMD5, DNAL1, SOX21, CHD7, LINS1, PYDC1,
CCDC7, SLC26A7, HSPA4, TBL1X, SSUH2, MXRA8, ADPGK, MRPS24, OGDH, FDPS, ELAVL2, CYRIB, CYP24A1, PYGL, NIFK, LOC102724560, PYGM, PYGB, BLVRA, UROC1, DHRS2, CORT, HMOX2, DDX4, BST2,
PARG, MORN2, HSP90AB1, MB, XYLB, TFPI, FUS, CYP21A2, NPTX2, PUM3, HSP90AA1, CLPP, CLYBL, FGB, GRM6, CTSA, CS, LALBA, POLR2F, ZNF79, JMJD6, KLK4, ARSD, APEX2, GALK1,
MTHFR, WWTR1, NDNF, HEMK1, SENP3, C4BPA, NKX2-3, OGDHL, TPSAB1, SCGB1D1, COASY, PARP4, TCF15, NOP53, PHGDH, COA1, ENC1, GUK1, LRP12, ENTPD3, CHAD, MVP, SERF2, MTX2, UGP2,
ENTPD8, RHOD, PPA1, G3BP1, DNAH8, CDK5RAP2, SLC45A2, CIAO3, JTB, BSCL2, CD200, USP1, MINDY4, NUDT12, COPG1, TFRC, SCO2, COA4, SDHA, GLUL, ACSS2, CTDSPL, MLLT1, TXN2, EFS,
NIT1, PNMA2, SELENOI, GABBR1, HYI, CIPC, FAM53B, ADH5, NRBF2, STC1, CTRB2, HMGA2, SLC26A11, SP100, POLK, RHD, CTRB1, ATP7A, MNT, LRBA, SAMM50, HTRA1, OTOR, SPOP, NUP98,
GLYCTK, BLNK, PRDX2, USP50, ITFG1, ACAA2, ADCY8, CRNKL1, GALE, XCL1, NUF2, IMPDH2, DEF6, CBX1, FARSB, UROD, ZPR1, STS, ARSJ, NDUFS6, NLRP3, PCDHGB7, AWAT1, PRDX1, TARS1,
SIM2, CWC15, PROCR, DACT3, TARDBP, OPN1LW, PPP4C, GLB1, TPRN, ATP5F1B, ASPG, DGAT1, LPO, ETNK2, TSTD1, SOX6, PKM, PMVK, MEP1A, CRHR1, PITX2, NHERF4, MYO5C, SLC26A1, FRZB,
VWF, PABPC1, SLPI, BCKDHA, CAPRIN1, SLC6A6, TG, NEB, CTU2, FAM111A, TJP1, NIPAL3, UGDH, LRG1, CCKAR, DDX42, KSR1, SLC6A4, ACE, NIPAL2, COPRS, XRN1, LOC112694756, YBEY, PDS5B,
AAMP, USP2, SLC4A3, RBM45, LYPD4, ALDH18A1, ATIC, NUDT5, NIPAL1, CYCS, DHH, TSPAN3, AGTRAP, SLC11A1, CD99, PPP1R14A, MDH2, PRUNE1

Gene set: Carboxysome
An organelle found in the Cyanobacteria consisting of a proteinaceous coat and enzymes for the fixation of carbon dioxide including mechanisms for the concentration of carbonate to increase the efficiency of fixation under low-carbon dioxide conditions. (Gene Ontology, GO_0031470)
Link: http://amigo.geneontology.org/amigo/term/GO:0031470
